nucleosome binding
Sus scrofa, Gene Ontology annotations

Binding to a nucleosome, a complex comprised of DNA wound around a multisubunit core and associated proteins, which forms the primary packing unit of DNA into higher order structures.

Identifier: GO:0031491
Parent terms: is a chromatin binding; is a protein-containing complex binding
Child terms with annotated genes: nucleosomal DNA binding (15)
Aspect: molecular function
Evidence codes: IBA biological aspect of ancestor; IEA electronic annotation; ISS sequence or structural similarity

Genes annotated directly (4):
- ARID1A (AT-rich interaction domain 1A): contributes to, IBA
- ARID1B (AT-rich interaction domain 1B): contributes to, IBA
- CGAS (cyclic GMP-AMP synthase): enables, ISS; IEA
- HIRA (histone cell cycle regulator): contributes to, IBA

Genes annotated directly: enables, IEA (13):
CHD1L DNTTIP1 H1-0 MLLT10 MLLT6 MPO PARP1 PARP2 RCC1 SAP30L SIRT6 SMARCA1 SMARCA5

Genes annotated directly: enables, IBA; IEA (4):
GLYR1 HP1BP3 PWWP3A RNF169

Genes annotated directly: enables, IBA (7):
SUPT16H A0A8D0NER3 A0A287BQB1 SUPT6H ZNHIT1 SSRP1 ACTR6

Further genes annotated to more specific terms (13):
- A0A287A617
- A0A287AM16
- A0A8W4FHB9
- H1-6 (H1.6 linker histone, cluster member)
- H1-7 (H1.7 linker histone)
- H1-8 (H1.8 linker histone)
- H2AZ1 (H2A.Z variant histone 1)
- H3-3A (H3.3 histone A)
- HMGA2 (high mobility group AT-hook 2)
- HMGN1 (high mobility group nucleosome binding domain 1)
- HMGN2 (high mobility group nucleosomal binding domain 2)
- HMGN3 (high mobility group nucleosomal binding domain 3)
- HMGN4 (high mobility group nucleosomal binding domain 4)
